Gene list: Brain - Anterior Cingulate Cortex (BA24) Male 70-79
Species: Homo sapiens
Database: Enrichr library GTEx Tissues V8 2023
Set type: genes expressed above or below average in a tissue or tissue sample
Resource: https://gtexportal.org/home/

Up-regulated or higher (100):
- ACBD7 (acyl-CoA binding domain containing 7)
- ADGRB1 (adhesion G protein-coupled receptor B1)
- AMZ1 (archaelysin family metallopeptidase 1)
- ARHGDIG (Rho GDP dissociation inhibitor gamma)
- ASIC2 (acid sensing ion channel subunit 2)
- BCAN (brevican)
- BRINP2 (BMP/retinoic acid inducible neural specific 2)
- BRSK1 (BR serine/threonine kinase 1)
- BTBD2 (BTB domain containing 2)
- C1QL2 (complement C1q like 2)
- C2CD4C (C2 calcium dependent domain containing 4C)
- C2orf80 (chromosome 2 open reading frame 80)
- CA11 (carbonic anhydrase 11 (inactive))
- CACNG5 (calcium voltage-gated channel auxiliary subunit gamma 5)
- CAMK2A (calcium/calmodulin dependent protein kinase II alpha)
- CAMK2N1 (calcium/calmodulin dependent protein kinase II inhibitor 1)
- CASKIN1 (CASK interacting protein 1)
- CCK (cholecystokinin)
- CNTN5 (contactin 5)
- COL20A1 (collagen type XX alpha 1 chain)
- CRYGA (crystallin gamma A)
- CSPG5 (chondroitin sulfate proteoglycan 5)
- CTNND2 (catenin delta 2)
- DBX2 (developing brain homeobox 2)
- DEAF1 (DEAF1 transcription factor)
- DLX1 (distal-less homeobox 1)
- DOK6 (docking protein 6)
- DPF1 (double PHD fingers 1)
- DSCAM (DS cell adhesion molecule)
- ELFN2 (extracellular leucine rich repeat and fibronectin type III domain containing 2)
- FAM107A (family with sequence similarity 107 member A)
- FAM163B (family with sequence similarity 163 member B)
- FBXO41 (F-box protein 41)
- FOXG1 (forkhead box G1)
- FXYD7 (FXYD domain containing ion transport regulator 7)
- GABRA3 (gamma-aminobutyric acid type A receptor subunit alpha3)
- GRIN3A (glutamate ionotropic receptor NMDA type subunit 3A)
- HEPACAM (hepatic and glial cell adhesion molecule)
- HPCAL4 (hippocalcin like 4)
- HSD11B1L (hydroxysteroid 11-beta dehydrogenase 1 like)
- IDS (iduronate 2-sulfatase)
- JPH3 (junctophilin 3)
- KCNIP1 (potassium voltage-gated channel interacting protein 1)
- KCNN1 (potassium calcium-activated channel subfamily N member 1)
- KIF1A (kinesin family member 1A)
- KIF5A (kinesin family member 5A)
- KIF5C (kinesin family member 5C)
- KLRC2 (killer cell lectin like receptor C2)
- LHFPL3 (LHFPL tetraspan subfamily member 3)
- LHX2 (LIM homeobox 2)
- LIMK1 (LIM domain kinase 1)
- LY6H (lymphocyte antigen 6 family member H)
- MAP2 (microtubule associated protein 2)
- MAP3K10 (mitogen-activated protein kinase kinase kinase 10)
- MAPK8IP2 (mitogen-activated protein kinase 8 interacting protein 2)
- MCF2L2 (MCF.2 cell line derived transforming sequence-like 2)
- MEIS3 (Meis homeobox 3)
- MPPED1 (metallophosphoesterase domain containing 1)
- MT3 (metallothionein 3)
- MYRIP (myosin VIIA and Rab interacting protein)
- NANOS3 (nanos C2HC-type zinc finger 3)
- NCAN (neurocan)
- NCS1 (neuronal calcium sensor 1)
- NECAB2 (N-terminal EF-hand calcium binding protein 2)
- NKAIN3 (sodium/potassium transporting ATPase interacting 3)
- NKAIN4 (sodium/potassium transporting ATPase interacting 4)
- NPTXR (neuronal pentraxin receptor)
- NR2E1 (nuclear receptor subfamily 2 group E member 1)
- NSMF (NMDA receptor synaptonuclear signaling and neuronal migration factor)
- OLFM1 (olfactomedin 1)
- OLFM2 (olfactomedin 2)
- OR7C2 (olfactory receptor family 7 subfamily C member 2)
- PACSIN1 (protein kinase C and casein kinase substrate in neurons 1)
- PALM (paralemmin)
- PLPPR5 (phospholipid phosphatase related 5)
- PTER (phosphotriesterase related)
- PTPRZ1 (protein tyrosine phosphatase receptor type Z1)
- RAPGEF4 (Rap guanine nucleotide exchange factor 4)
- RASL10A (RAS like family 10 member A)
- RNF182 (ring finger protein 182)
- RUNDC3A (RUN domain containing 3A)
- SEZ6L (seizure related 6 homolog like)
- SFXN5 (sideroflexin 5)
- SHANK1 (SH3 and multiple ankyrin repeat domains 1)
- SHC3 (SHC adaptor protein 3)
- SLC25A18 (solute carrier family 25 member 18)
- SLC39A12 (solute carrier family 39 member 12)
- SLC6A1 (solute carrier family 6 member 1)
- SMIM10L2A (small integral membrane protein 10 like 2A)
- SNCB (synuclein beta)
- SNPH (syntaphilin)
- STOX1 (storkhead box 1)
- STUM (stum, mechanosensory transduction mediator homolog)
- SYN1 (synapsin I)
- SYT17 (synaptotagmin 17)
- SYTL2 (synaptotagmin like 2)
- TFPT (TCF3 fusion partner)
- TNR (tenascin R)
- TSPOAP1 (TSPO associated protein 1)
- TTC9B (tetratricopeptide repeat domain 9B)
